Organism: Homo sapiens
Source: MSigDB 2026.2.Hs, GO biological process

Members (46):
- ARL13A (ARF like GTPase 13A)
- ARL13B (ARF like GTPase 13B)
- BBS1 (Bardet-Biedl syndrome 1)
- BBS10 (Bardet-Biedl syndrome 10)
- BBS2 (Bardet-Biedl syndrome 2)
- BBS4 (Bardet-Biedl syndrome 4)
- BBS7 (Bardet-Biedl syndrome 7)
- C2CD3 (C2 domain containing 3 centriole elongation regulator)
- CC2D2A (coiled-coil and C2 domain containing 2A)
- CC2D2B (coiled-coil and C2 domain containing 2B)
- CCDC13 (coiled-coil domain containing 13)
- CEP126 (centrosomal protein 126)
- CEP135 (centrosomal protein 135)
- CEP250 (centrosomal protein 250)
- CEP290 (centrosomal protein 290)
- CEP89 (centrosomal protein 89)
- CSNK1D (casein kinase 1 delta)
- DCTN1 (dynactin subunit 1)
- DISC1 (DISC1 scaffold protein)
- ENKD1 (enkurin domain containing 1)
- FUZ (fuzzy planar cell polarity protein)
- GORAB (golgin, RAB6 interacting)
- HAP1 (huntingtin associated protein 1)
- IFT122 (intraflagellar transport 122)
- IFT57 (intraflagellar transport 57)
- IFT88 (intraflagellar transport 88)
- KCNF1 (potassium voltage-gated channel modifier subfamily F member 1)
- KCNJ10 (potassium inwardly rectifying channel subfamily J member 10)
- KCNQ1 (potassium voltage-gated channel subfamily Q member 1)
- MAP4 (microtubule associated protein 4)
- NPHP1 (nephrocystin 1)
- PCM1 (pericentriolar material 1)
- PIBF1 (progesterone immunomodulatory binding factor 1)
- RPGRIP1 (RPGR interacting protein 1)
- RPGRIP1L (RPGRIP1 like)
- SEPTIN7 (septin 7)
- SEPTIN9 (septin 9)
- TBC1D32 (TBC1 domain family member 32)
- TMEM107 (transmembrane protein 107)
- TMEM17 (transmembrane protein 17)
- TMEM216 (transmembrane protein 216)
- TMEM80 (transmembrane protein 80)
- TOGARAM1 (TOG array regulator of axonemal microtubules 1)
- TTC8 (tetratricopeptide repeat domain 8)
- VANGL2 (VANGL planar cell polarity protein 2)
- WRAP73 (WD repeat containing, antisense to TP73)

Gene set: GOBP_NON_MOTILE_CILIUM_ASSEMBLY
non-motile cilium assembly
Exact source: GO:1905515
